Corynanthin
Homo sapiens, DSigDB

Evidence: PubChem bioassay activity

Targets (6):
- BCL2L1 (BCL2 like 1)
- CBFB (core-binding factor subunit beta)
- DRD2 (dopamine receptor D2)
- KCNH2 (potassium voltage-gated channel subfamily H member 2)
- MCL1 (MCL1 apoptosis regulator, BCL2 family member)
- RUNX1 (RUNX family transcription factor 1)
